Disease: papillary carcinoma
Species: Caenorhabditis elegans
Database: Alliance of Genome Resources disease annotations
Description: A carcinoma that is derives from epithelial cells with finger like projections.
Identifier: DOID:3113
Synonyms: papillary carcinomas
Parent terms: is a carcinoma; is a squamous cell neoplasm
Child terms with annotated genes: papillary renal cell carcinoma (2)
Evidence codes: IEA electronic annotation

Associated genes (1):
- npr-9 (Galanin-like G-protein coupled receptor npr-9): marker via orthology, IEA based on KISS1R (Hsa)

Further genes annotated to more specific terms (2):
- prcc-1 (Proline-rich protein PRCC)
- F11E6.8 (Protein kinase domain-containing protein;Serine-threonine/tyrosine-protein kinase catalytic domain-containing protein)
